Organism: Homo sapiens
Source: Gene Ontology annotations
Aspect: biological process
Evidence codes: IDA direct assay; IEA electronic annotation; IMP mutant phenotype

Genes annotated directly (5):
- ATF2 (activating transcription factor 2): involved in, IEA
- BID (BH3 interacting domain death agonist): involved in, IDA PMID:32029622
- CASP6 (caspase 6): involved in, IDA PMID:32029622
- DNMT3A (DNA methyltransferase 3 alpha): involved in, IEA
- GSN (gelsolin): involved in, IMP (occurs in hepatic stellate cell) PMID:22952982

GO term: hepatocyte apoptotic process
Any apoptotic process in a hepatocyte, the main structural component of the liver.
Identifier: GO:0097284
Parent terms: is a epithelial cell apoptotic process
